Gene list: MP_ARREST_OF_SPERMIOGENESIS
Species: Mus musculus
Database: MSigDB 2026.2.Mm, Mammalian Phenotype Ontology
Description: block in the process by which a spermatid transforms into a functional spermatozoon
Exact source: MP:0008279

Members (26):
- Adad2 (adenosine deaminase domain containing 2)
- Agfg1 (ArfGAP with FG repeats 1)
- Boll (boule homolog, RNA binding protein)
- Btbd18 (BTB domain containing 18)
- Cadm1 (cell adhesion molecule 1)
- Cep70 (centrosomal protein 70)
- Chd5 (chromodomain helicase DNA binding protein 5)
- CK137956 (cDNA sequence CK137956)
- Cyp19a1 (cytochrome P450, family 19, subfamily a, polypeptide 1)
- Dhh (desert hedgehog)
- Ehd1 (EH-domain containing 1)
- Fads2 (fatty acid desaturase 2)
- Fbxo7 (F-box protein 7)
- Ggnbp2 (gametogenetin binding protein 2)
- Gtf2a1 (general transcription factor II A, 1)
- H3f3b (H3.3 histone B)
- Map2 (microtubule-associated protein 2)
- Pafah1b1 (platelet-activating factor acetylhydrolase, isoform 1b, subunit 1)
- Ppp1cc (protein phosphatase 1 catalytic subunit gamma)
- Rbm5 (RNA binding motif protein 5)
- Rfx2 (regulatory factor X, 2 (influences HLA class II expression))
- Sox30 (SRY (sex determining region Y)-box 30)
- Spata16 (spermatogenesis associated 16)
- Tasp1 (taspase, threonine aspartase 1)
- Tbpl1 (TATA box binding protein-like 1)
- Zfp628 (zinc finger protein 628)
